# ACTA2

Organism: Homo sapiens
Source: Enrichr library BioPlex 2017
Set type: proteins that physically interact with the named protein or belong to its complex
Resource: http://bioplex.hms.harvard.edu/

Genes (60):
- ACTBL2 (actin beta like 2)
- ADAM21 (ADAM metallopeptidase domain 21)
- AFM (afamin)
- BCL7C (BAF chromatin remodeling complex subunit BCL7C)
- BUB3 (BUB3 mitotic checkpoint protein)
- C9orf43 (chromosome 9 open reading frame 43)
- CAP1 (cyclase associated actin cytoskeleton regulatory protein 1)
- CAP2 (cyclase associated actin cytoskeleton regulatory protein 2)
- CAPNS2 (calpain small subunit 2)
- CASQ2 (calsequestrin 2)
- CDK10 (cyclin dependent kinase 10)
- CENPC (centromere protein C)
- CGN (cingulin)
- CHRM4 (cholinergic receptor muscarinic 4)
- CPLX4 (complexin 4)
- DBN1 (drebrin 1)
- DCTN1 (dynactin subunit 1)
- DHCR24 (24-dehydrocholesterol reductase)
- DUSP10 (dual specificity phosphatase 10)
- DUSP19 (dual specificity phosphatase 19)
- GC (GC vitamin D binding protein)
- GEMIN2 (gem nuclear organelle associated protein 2)
- GM2A (ganglioside GM2 activator)
- HTR2C (5-hydroxytryptamine receptor 2C)
- IL17RE (interleukin 17 receptor E)
- IL36A (interleukin 36 alpha)
- LIM2 (lens intrinsic membrane protein 2)
- LINC01587 (long independently transcribed non-coding RNA 1587)
- MAP1LC3C (microtubule associated protein 1 light chain 3 gamma)
- MAS1 (MAS1 proto-oncogene, G protein-coupled receptor)
- MUC1 (mucin 1, cell surface associated)
- NEXN (nexilin F-actin binding protein)
- NPB (neuropeptide B)
- PFN2 (profilin 2)
- PHACTR2 (phosphatase and actin regulator 2)
- PLEKHG6 (pleckstrin homology and RhoGEF domain containing G6)
- PNMA1 (PNMA family member 1)
- PPP1R1A (protein phosphatase 1 regulatory inhibitor subunit 1A)
- RBM17 (RNA binding motif protein 17)
- RBM18 (RNA binding motif protein 18)
- REG3A (regenerating family member 3 alpha)
- RNASE3 (ribonuclease A family member 3)
- RNF217 (ring finger protein 217)
- SAMD4B (sterile alpha motif domain containing 4B)
- SCGB1A1 (secretoglobin family 1A member 1)
- SCMH1 (Scm polycomb group protein homolog 1)
- SPATA22 (spermatogenesis associated 22)
- SSH1 (slingshot protein phosphatase 1)
- ST8SIA4 (ST8 alpha-N-acetyl-neuraminide alpha-2,8-sialyltransferase 4)
- TCP11L2 (t-complex 11 like 2)
- THRB (thyroid hormone receptor beta)
- TMEM220 (transmembrane protein 220)
- TMOD3 (tropomodulin 3)
- TREX1 (three prime repair exonuclease 1)
- TWF2 (twinfilin actin binding protein 2)
- VAV1 (vav guanine nucleotide exchange factor 1)
- YIPF2 (Yip1 domain family member 2)
- ZMAT3 (zinc finger matrin-type 3)
- ZMAT5 (zinc finger matrin-type 5)
- ZNF433 (zinc finger protein 433)
